Organism: Rattus norvegicus
Source: miEAA, GO Annotations indirect mature

microRNAs (2):
rno-miR-221-3p, rno-miR-222-3p

microRNA set: digestive system development (GO:0055123)
